Organism: Aspergillus nidulans FGSC A4
Source: Gene Ontology annotations
Aspect: molecular function
Evidence codes: IBA biological aspect of ancestor; IDA direct assay; IEA electronic annotation

Genes annotated directly (1):
- acuM (gluconeogenesis transcription factor acuM): enables, IDA PMID:22500966; IBA

Genes annotated directly: enables, IBA (4):
- ANIA_02718 (putative C2H2 finger domain protein)
- ANIA_03761 (putative NF-X1 finger transcription factor)
- ANIA_04361 (protein metR)
- acuK

Genes annotated directly: enables, IEA (4):
- ANIA_01254 (C2H2-type zinc finger protein)
- ANIA_02009 (protein rfeB)
- ANIA_04861 (transcription elongation factor DST1)
- rlmA (SRF-type transcription factor RlmA)

Further genes annotated to more specific terms (106):
- abaA (transcription factor AbaA)
- ace1 (protein sltA)
- ace2 (putative C2H2 transcription factor (Swi5))
- amdX (protein amdX)
- ANIA_00333 (C2H2 type zinc finger domain protein)
- ANIA_00486 (uncharacterized protein)
- ANIA_00816 (transcription initiation factor IIA large subunit)
- ANIA_00825 (uncharacterized protein)
- ANIA_00885 (putative homeobox and C2H2 transcription factor)
- ANIA_01265 (protein zapA)
- ANIA_01298 (basic helix-loop-helix domain-containing protein)
- ANIA_01518 (Zn(II)2Cys6 transcription factor)
- ANIA_01641 (uncharacterized protein)
- ANIA_01812 (protein jlbA)
- ANIA_01820 (uncharacterized protein)
- ANIA_01924 (copper fist DNA-binding domain-containing protein)
- ANIA_01962 (putative HMG box transcriptional regulator)
- ANIA_01997 (putative C2H2 finger domain protein)
- ANIA_02020 (protein ahpA)
- ANIA_02270 (protein amdA)
- ANIA_02296 (RFX family transcription factor)
- ANIA_02553 (Zn(II)2Cys6 transcription factor)
- ANIA_02811 (uncharacterized protein)
- ANIA_02854 (putative forkhead transcription factor Fkh1/2)
- ANIA_03050 (putative C6 transcription factor)
- ANIA_03154 (protein rgdA)
- ANIA_03217 (Zn(II)2Cys6 transcription factor)
- ANIA_03269 (putative transcription factor)
- ANIA_03369 (protein clrB)
- ANIA_03549 (HMG-box domain-containing protein)
- ANIA_03637 (uncharacterized protein)
- ANIA_03667 (HMG-box domain-containing protein)
- ANIA_04013 (FTFMHR domain-containing protein)
- ANIA_04263 (C2H2 zinc finger protein nsdC)
- ANIA_04343 (uncharacterized protein)
- ANIA_04521 (protein fhpA)
- ANIA_04527 (SANT/Myb-like DNA-binding domain-containing protein)
- ANIA_04720 (C2H2-type zinc finger protein)
- ANIA_04785 (putative C6 transcription factor (Gal4))
- ANIA_04878 (grainyhead-like protein)
- ANIA_05003 (uncharacterized protein)
- ANIA_05118 (MYB DNA-binding domain protein)
- ANIA_05218 (protein metZ)
- ANIA_05405 (putative APSES transcription factor Xbp1)
- ANIA_05431 (Zn(II)2Cys6 transcription factor)
- ANIA_05476 (SANT/Myb-like DNA-binding domain-containing protein)
- ANIA_05583 (protein aslA)
- ANIA_05659 (C2H2-type zinc finger protein)
- ANIA_05966 (protein rfeC)
- ANIA_06221 (protein areB)
- ANIA_06295 (basic helix-loop-helix domain-containing protein)
- ANIA_06396 (transcription factor domain-containing protein)
- ANIA_06430 (uncharacterized protein)
- ANIA_06446 (protein cicD)
- ANIA_06503 (C2H2-type zinc finger protein)
- ANIA_06715 (putative APSES transcription factor (MbpA))
- ANIA_06733 (putative C2H2 finger domain protein)
- ANIA_06832 (Zn(II)2Cys6 transcription factor)
- ANIA_06998 (uncharacterized protein)
- ANIA_07118 (uncharacterized protein)
- ANIA_07170 (uncharacterized protein)
- ANIA_07332 (uncharacterized protein)
- ANIA_07661 (basic helix-loop-helix domain-containing protein)
- ANIA_08035 (protein hsf1)
- ANIA_08092 (uncharacterized protein)
- ANIA_08111 (uncharacterized protein)
- ANIA_08271 (phosphate-sensing transcription factor PHO4)
- ANIA_08357 (uncharacterized protein)
- ANIA_08377 (uncharacterized protein)
- ANIA_08391 (Zn(II)2Cys6 transcription factor)
- ANIA_08643 (bZIP transcription factor)
- ANIA_08663 (putative C2H2 finger domain protein)
- ANIA_08735 (Zn(II)2Cys6 transcription factor)
- ANIA_08858 (protein mcnB)
- ANIA_09047 (Zn(II)2Cys6 transcription factor)
- ANIA_09328 (uncharacterized protein)
- ANIA_09538 (uncharacterized protein)
- ANIA_10132 (uncharacterized protein)
- ANIA_10334 (homeobox domain-containing protein)
- ANIA_10543 (putative C6 transcription factor)
- ANIA_10679 (Zn(II)2Cys6 transcription factor)
- ANIA_11003 (Zn(II)2Cys6 transcription factor)
- ANIA_11112 (uncharacterized protein)
- ANIA_11118 (uncharacterized protein)
- ANIA_11212 (C2H2 finger domain transcription factor)
- ANIA_11793 (uncharacterized protein)
- apdR
- areA (nitrogen-responsive transcriptional regulator areA)
- asqA
- atfA (bZIP transcription factor atfA)
- atfB (bZIP transcription factor atfB)
- basR
- cpcA (amino acid starvation-responsive transcription factor GCN4)
- creA (transcription factor creA)
- crzA (protein crzA)
- flbD (protein flbD)
- hapE (CCAAT-binding factor complex subunit HapE)
- htz1 (histone H2AZ)
- hxnR
- mac1 (putative copper-activated transcription factor GRISEA)
- MAT2 (protein MAT2)
- napA
- sreA (siderophore transcription factor SreA)
- srrA
- toa2
- znfA (putative C2H2 finger domain protein)

GO term: RNA polymerase II transcription regulatory region sequence-specific DNA binding
Binding to a specific sequence of DNA that is part of a regulatory region that controls the transcription of a gene or cistron by RNA polymerase II.
Identifier: GO:0000977
Parent terms: is a transcription cis-regulatory region binding
Child terms with annotated genes: RNA polymerase II cis-regulatory region sequence-specific DNA binding (106); RNA polymerase II core promoter sequence-specific DNA binding (2)
